hemolytic-uremic syndrome
Homo sapiens, Harmonizome dataset GAD Gene-Disease Associations

Xref MGI. (Human Disease Ontology, DOID_12554)

Set type: disease
Association: gene-disease associations curated from genetic association studies
Measurement: genetic association by data aggregation from genome-wide association and other genetic association studies

Genes (14):
- ACE (angiotensin I converting enzyme)
- AGT (angiotensinogen)
- AGTR1 (angiotensin II receptor type 1)
- BDKRB2 (bradykinin receptor B2)
- CARTPT (CART prepropeptide)
- CFHR1 (complement factor H related 1)
- F2 (coagulation factor II, thrombin)
- F5 (coagulation factor V)
- GP1BA (glycoprotein Ib platelet subunit alpha)
- ITGA2 (integrin subunit alpha 2)
- ITGB3 (integrin subunit beta 3)
- MTHFR (methylenetetrahydrofolate reductase)
- SERPINE1 (serpin family E member 1)
- THBD (thrombomodulin)
